Organism: Nakaseomyces glabratus CBS 138
Source: Gene Ontology annotations
Aspect: biological process
Evidence codes: IEA electronic annotation

Genes annotated directly: acts upstream of or within, IEA (4):
CBK1, CAGL0I07029g, CAGL0G08558g, CAGL0L10252g

Further genes annotated to more specific terms (13):
- CAGL0C02453g
- CAGL0G07359g
- CAGL0I02464g
- CAGL0J05742g
- CAGL0J06798g
- CAGL0J08888g
- CAGL0J10450g
- CAGL0K08954g
- CAGL0L04136g
- CAGL0M07898g
- KAR3 (Kar3p)
- TUB2 (beta-tubulin)
- VIP1 (inositol polyphosphate kinase VIP1)

GO term: microtubule cytoskeleton organization
A process that is carried out at the cellular level which results in the assembly, arrangement of constituent parts, or disassembly of cytoskeletal structures comprising microtubules and their associated proteins.
Identifier: GO:0000226
Synonyms: microtubule cytoskeleton organisation
Parent terms: is a cytoskeleton organization; is a microtubule-based process
Child terms with annotated genes: microtubule bundle formation (1); microtubule nucleation (2); spindle organization (9); establishment or maintenance of microtubule cytoskeleton polarity (2); microtubule organizing center organization (5); microtubule polymerization or depolymerization (3); cytoplasmic microtubule organization (4); ascospore-type prospore-specific spindle pole body remodeling (1); microtubule anchoring (2); microtubule cytoskeleton organization involved in mitosis (7)
